Organism: Xenopus laevis
Source: Alliance of Genome Resources disease annotations
Evidence codes: IEA electronic annotation

Associated genes (2):
- entpd1.L (ectonucleoside triphosphate diphosphohydrolase 1 L homeolog): implicated via orthology, IEA based on ENTPD1 (Hsa)
- entpd1.S (ectonucleoside triphosphate diphosphohydrolase 1 S homeolog): implicated via orthology, IEA based on ENTPD1 (Hsa)

Disease: hereditary spastic paraplegia 64
A hereditary spastic paraplegia that has material basis in mutation in the ENTPD1 gene on chromosome 10q24.
Identifier: DOID:0110815
Synonyms: autosomal recessive spastic paraplegia 64; autosomal recessive spastic paraplegia type 64; SPG64
Parent terms: is a autosomal recessive disease; is a hereditary spastic paraplegia
